Organism: Mus musculus (genes given as human orthologs)
Source: Harmonizome dataset MPO Gene-Phenotype Associations
Set type: phenotype
Association: gene-phenotype associations from phenotyping studies of knockout mice
Measurement: association by various assays depending on phenotype

Genes (7):
AIM2, ATG16L1, GBP5, MEFV, NLRP3, NLRP6, PYCARD

Gene list: abnormal interleukin-18 secretion
anomaly in the production or release of a cytokine which enhances the cytotoxic activity of NK cells and cytotoxic T-cells and appears to play a role both as neuroimmunomodulator and in the induction of mucosal immunity (Mammalian Phenotype Ontology, MP_0008683)
Link: http://www.informatics.jax.org/searches/Phat.cgi?id=MP:0008683
